ABalaapppp
Caenorhabditis elegans, WormBase anatomy annotations

embryonic cell

Identifier: WBbt:0006461
Parent terms: is a embryonic cell

Genes expressed here (4):
- egl-18 (Putative transcription factor egl-18): WBPaper00004833
- elt-6 (Transcription factor elt-6): WBPaper00004833
- hcp-3 (Histone H3-like centromeric protein hcp-3): uncertain, WBPaper00005281
- rad-54.L2 (Helicase ARIP4;Helicase ATP-binding domain-containing protein): WBPaper00040986 | enriched, WBPaper00061340

Genes expressed here: WBPaper00040986 (6):
lin-26, zip-8, sup-37, saeg-2, die-1, eor-1

Genes expressed here: enriched, WBPaper00061340 (298):
spig-12, F58D2.3, fbxb-42, gon-4, chaf-2, fbxb-45, C43D7.8, sws-1, mcm-7, lin-17, top-2, fbxb-111, asp-4, egl-1, sysm-1, pif-1, K07F5.16, gkow-1, F37A4.2, pcaf-1, M01D1.12, rnp-3, T16A1.10, pri-1, fbxb-50,
Y71F9AL.6, erh-2, ncbp-1, brc-1, csc-1, gpr-1, klp-19, C27A7.5, gcna-1, cav-1, unc-61, rsa-1, vps-51, nop-1, unc-59, pid-3, fbxb-100, ZK1127.12, ces-2, Y58A7A.5, tofu-6, cdl-1, hil-2, mdt-20, rsa-2,
flh-3, ska-3, fbxb-10, rae-1, dex-1, T27A1.2, igcm-1, fbxb-51, rabr-1, F22E5.20, fbxc-18, F02E9.3, E01G4.5, bmk-1, npp-16, ndc-80, srg-2, htz-1, ugt-50, lelo-3, W01A11.7, gmn-1, fbxb-18, acs-2, sas-4,
pold-2, Y23H5A.2, F26F4.8, sss-1, C16C4.18, T23F6.3, sdz-10, lsm-5, fbxb-85, aqp-6, swsn-9, Y37E11AL.3, F09E5.7, hlh-3, F26A3.1, zhit-1, ung-1, ect-2, hcp-1, ins-2, JC8.4, hlh-14, wdr-5.3, ZK355.2, M110.9,
C32B5.6, sgo-1, cutl-16, igcm-3, T01G5.8, capg-2, W04A8.1, spd-2, epg-8, M03B6.4, icp-1, Y17D7C.6, mix-1, agr-1, air-1, F33H2.3, sdc-3, rol-8, mel-28, Y45G5AM.7, uig-1, crim-1, hmg-6, F28H6.8, coh-1,
kbp-2, T02C1.2, fbxb-43, mes-4, mis-12, mdt-18, cutl-29, cks-1, his-24, F31B12.4, ZK930.6, fipr-26, T05B4.13, C08F1.10, clec-266, Y47G6A.15, Y50E8A.5, C03B8.2, ZK973.8, F19G12.1, dlc-3, F54E7.9, F19G12.3, unc-84, orc-4,
F43C11.6, igcm-4, K08F4.3, egl-43, cdc-25.1, efl-3, isw-1, skpt-1, him-1, pri-2, sox-2, atg-10, Y43F4B.10, skr-21, wapl-1, clec-214, orc-1, gogo-1, mcm-4, sdz-11, C24F3.2, cutl-20, cyb-1, cpf-1, set-1,
knl-2, spe-57, smu-2, Y106G6H.16, Y53F4B.9, fzy-1, cdh-12, bath-38, rfc-3, ZC21.10, F53H1.4, toe-2, C04A11.2, plrg-1, sas-7, wee-1.3, pole-4, dyf-7, tbb-4, tost-1, smc-4, ccep-97, Y75B8A.18, sdz-9, orc-5,
lipl-7, sas-5, unc-85, tpxl-1, fbxb-37, ceh-8, snpc-1.1, enu-3.1, elof-1, frm-2, frpr-21, chat-1, F40F4.7, C03B8.3, fbxb-74, Y27F2A.8, div-1, R13A5.11, ttc-4, C40A11.4, ncam-1, fbxb-105, fbxo-11.2, rab-10, fbxb-70,
C02B8.1, brd-1, F45E4.6, ZK1127.3, srh-145, C06E7.4, C45B11.9, Y69A2AR.28, ast-1, kbp-4, mdt-30, mrp-6, T22C8.3, shc-2, AH9.3, Y47G6A.31, K02B12.2, lin-53, Y17D7C.1, unc-39, ceh-32, fbxb-44, cdt-1, rgs-1, rpb-3,
his-60, frm-4, icln-1, csa-1, ins-3, ZK512.1, coel-1, unc-129, R04A9.9, zyg-1, lin-35, cyd-1, ttc-5, sart-3, C50F4.6, Y64G10A.7, fbxb-66, F26A1.1, F21D9.11, cdk-1, nasp-1, E02C12.11, pcn-1, kbp-3, C32B5.18,
C39E9.12, fbxb-54, smrn-1, mdss-1, T19B4.5, air-2, hasp-1, M117.3, hyls-1, hcp-2, nyn-2, ctf-8, swsn-2.2, cyp-44A1, C23H4.6, fbxl-2, C09G4.4, kmo-2, mans-2, hmg-1.1, hil-3, cank-26, sdz-4
